Organism: Gallus gallus
Source: Gene Ontology annotations
Aspect: biological process
Evidence codes: IBA biological aspect of ancestor; IDA direct assay; IEA electronic annotation; IMP mutant phenotype

Genes annotated directly (4):
- CKB (creatine kinase B): involved in, IDA PMID:20026305; IMP PMID:20026305
- COX11 (COX11, cytochrome c oxidase copper chaperone): involved in, IEA
- ATP5B (ATP synthase, H+ transporting, mitochondrial F1 complex, beta polypeptide): involved in, IEA
- NUDT2 (nudix hydrolase 2): involved in, IBA

Further genes annotated to more specific terms (20):
ATP5C1, ATP5D, ATP5E, ATP5F1AW, ATP5F1AZ, ATP5G1, ATP5G2, ATP5G3, ATP5H, ATP5I, ATP5J, ATP5J2, ATP5L, ATP5O, ATP5PB, FAM210B, MT-ATP6, MT-ATP8, MTNAP1, STOML2

GO term: ATP biosynthetic process
The chemical reactions and pathways resulting in the formation of ATP, adenosine 5'-triphosphate, a universally important coenzyme and enzyme regulator.
Identifier: GO:0006754
Synonyms: ATP anabolism; ATP biosynthesis; ATP formation; ATP synthesis
Parent terms: is a nucleoside triphosphate biosynthetic process; is a purine ribonucleotide biosynthetic process; is a purine ribonucleoside triphosphate biosynthetic process; is a ATP metabolic process
Child terms with annotated genes: proton motive force-driven ATP synthesis (21)
